Organism: Homo sapiens
Source: Probes & Drugs

Targets (52):
- ACHE (acetylcholinesterase (Yt blood group)): biochemical pActivity 5.91
- ALDH1A1 (aldehyde dehydrogenase 1 family member A1): biochemical pActivity 4.75
- ALOX12 (arachidonate 12-lipoxygenase, 12S type): biochemical pActivity 4.95
- ALOX15 (arachidonate 15-lipoxygenase): biochemical pActivity 5.3
- BAD (BCL2 associated agonist of cell death): biochemical pActivity 4.72
- BCHE (butyrylcholinesterase): biochemical pActivity 5.15
- BCL2L1 (BCL2 like 1): biochemical pActivity 4.72
- BLM (BLM RecQ like helicase): biochemical pActivity 5.05
- CDC42 (cell division cycle 42): biochemical pActivity 4.5
- CHRM1 (cholinergic receptor muscarinic 1): biochemical pActivity 5.88
- CYP1A2 (cytochrome P450 family 1 subfamily A member 2): biochemical pActivity 5.2
- CYP2C19 (cytochrome P450 family 2 subfamily C member 19): biochemical pActivity 5.35
- CYP2C9 (cytochrome P450 family 2 subfamily C member 9): biochemical pActivity 4.8
- CYP2D6 (cytochrome P450 family 2 subfamily D member 6 (gene/pseudogene)): biochemical pActivity 4.8
- CYP3A4 (cytochrome P450 family 3 subfamily A member 4): biochemical pActivity 5.2
- FBXO3 (F-box protein 3): biochemical pActivity 5.2
- FFP: biochemical pActivity 5.03
- FTSZ: biochemical pActivity 5.52
- GMNN (geminin DNA replication inhibitor): biochemical pActivity 5.6
- GNAI1 (G protein subunit alpha i1): biochemical pActivity 4.9
- HIF1A (hypoxia inducible factor 1 subunit alpha): biochemical pActivity 5.05
- HPGD (15-hydroxyprostaglandin dehydrogenase): biochemical pActivity 4.7
- HSD17B10 (hydroxysteroid 17-beta dehydrogenase 10): biochemical pActivity 5.15
- HTT (huntingtin): biochemical pActivity 5.2
- KDM4E (lysine demethylase 4E): biochemical pActivity 4.88
- KMT2A (lysine methyltransferase 2A): biochemical pActivity 4.45
- LEF: biochemical pActivity 4.9
- LMNA (lamin A/C): biochemical pActivity 6.25
- MAPK1 (mitogen-activated protein kinase 1): biochemical pActivity 4.8
- MAPT (microtubule associated protein tau): biochemical pActivity 4.75
- MEN1 (menin 1): biochemical pActivity 4.45
- MTOR (mechanistic target of rapamycin kinase): cellular pActivity 5.48
- NFKB1 (nuclear factor kappa B subunit 1): biochemical pActivity 5.0
- NFKB2 (nuclear factor kappa B subunit 2): cellular pActivity 5.7
- NFO: biochemical pActivity 4.9
- NPSR1 (neuropeptide S receptor 1): biochemical pActivity 4.6
- PHKA2 (phosphorylase kinase regulatory subunit alpha 2): biochemical pActivity 5.0
- PKM (pyruvate kinase M1/2): biochemical pActivity 5.0
- PMP22 (peripheral myelin protein 22): biochemical pActivity 5.02
- POLB (DNA polymerase beta): biochemical pActivity 5.1
- RAC1 (Rac family small GTPase 1): biochemical pActivity 4.79
- RELA (RELA proto-oncogene, NF-kB subunit): cellular pActivity 5.7
- RGS12 (regulator of G protein signaling 12): biochemical pActivity 4.9
- RGS17 (regulator of G protein signaling 17): inhibitor; biochemical pActivity 4.14
- RORC (RAR related orphan receptor C): biochemical pActivity 5.2
- S100B (S100 calcium binding protein B): inhibitor; covalent
- STAT6 (signal transducer and activator of transcription 6): biochemical pActivity 5.05
- THPO (thrombopoietin): biochemical pActivity 6.0
- TP53 (tumor protein p53): biochemical pActivity 5.35
- TRPA1 (transient receptor potential cation channel subfamily A member 1): cellular pActivity 7.22
- TSHR (thyroid stimulating hormone receptor): biochemical pActivity 4.75
- USP2 (ubiquitin specific peptidase 2): biochemical pActivity 4.6

Compound: Sanguinarine
